positive regulation of release of cytochrome c from mitochondria
Rattus norvegicus, Gene Ontology annotations

Any process that increases the rate, frequency or extent of release of cytochrome c from mitochondria, the process in which cytochrome c is enabled to move from the mitochondrial intermembrane space into the cytosol, which is an early step in apoptosis and leads to caspase activation.

Identifier: GO:0090200
Parent terms: is a positive regulation of organelle organization; is a regulation of release of cytochrome c from mitochondria
Regulates: positively regulates release of cytochrome c from mitochondria
Aspect: biological process
Evidence codes: IBA biological aspect of ancestor; IDA direct assay; IEA electronic annotation; IMP mutant phenotype; ISO sequence orthology; ISS sequence or structural similarity; NAS non-traceable author statement

Genes annotated directly (14):
- Bak1 (BCL2-antagonist/killer 1): involved in, IMP PMID:12485416
- Bax (BCL2 associated X, apoptosis regulator): involved in, ISS; ISO
- Bbc3 (Bcl-2 binding component 3): involved in, IEA; IBA; ISO
- Bid (BH3 interacting domain death agonist): involved in, IMP PMID:25623406; ISS; IBA; IEA; 1 more
- Bnip3 (BCL2 interacting protein 3): involved in, IEA; ISO
- Fam162a (family with sequence similarity 162, member A): involved in, ISS; IBA; ISO
- Gper1 (G protein-coupled estrogen receptor 1): involved in, IDA PMID:23907461
- Gzmk (granzyme K): involved in, ISS; ISO
- Hrk (harakiri, BCL2 interacting protein): involved in, IBA; IEA; ISO
- Mllt11 (MLLT11, transcription factor 7 cofactor): involved in, ISS; IBA; IEA
- Pink1 (PTEN induced kinase 1): involved in, IEA; ISO
- Pla2g6 (phospholipase A2 group VI): involved in, IDA PMID:18936091
- Pycard (PYD and CARD domain containing): involved in, IEA; ISO
- Wdr35 (WD repeat domain 35): involved in, IMP PMID:23289926

Genes annotated directly: involved in, ISO (10):
Moap1, Pmaip1, Bmf, Mmp9, Tnfsf10, Bad, Bik, Tp53, Plaur, Bcl2l11

Complexes and other annotated entities (1):
- BAK1 oligomer: involved in, NAS PMID:27488021
